Set: orofacial cleft
Species: Homo sapiens
Database: Harmonizome dataset DISEASES Text-mining Gene-Disease Association Evidence Scores
Set type: disease
Association: gene-disease associations from automated text-mining of biomedical literature
Measurement: association by text-mining

Genes (685):
TMEM54, IRF6, MSX1, SMCP, TGFB3, TBX22, NECTIN1, TGFA, FOXE1, TBX1, WNT9B, SATB2, TP63, CRISPLD2, PHF8, BMP4, FGF10, NANS, SHH, TCOF1, ARHGAP29, COL2A1, PAX9, CLPTM1, TBX10,
BCL3, VAX1, MTHFR, WNT3, CLPTM1L, FGFR1, LHX8, HOXA2, DLX6, BARX1, FGF8, DLX5, KLHL4, EPGN, OSR2, TGFBR1, FGFR2, CHD7, PTER, BHMT2, GABRB3, TFAP2A, TGFBR2, WNT8A, H2AC20,
H2AC18, H2AC19, NECTIN2, BMP2, JAG2, B3GLCT, MAFB, COL11A2, GLI2, AHR, MSX2, SOX9, ASB12, BPNT2, RARA, MNX1, CENPL, COL11A2P1, F13A1, VAX2, MTHFD1, PRSS23, DHCR7, PDGFC, NOTCH1,
SIX3, TGFB2, ZIC2, PKDCC, EFTUD2, ZNF431, ZNF714, HMOX2, DCAF4L2, TRMO, FANCL, DCP2, FOXC2, SHOX2, WNT11, MEOX2, DLX3, TGFB1, ANOS1, NR3C1, BMPR1A, MKX, PAK1IP1, GAD1, AMER1,
OFD1, ARMCX5, AXIN2, HAND2, SKP1, GTF3C3, HIRA, EFNB1, WNT1, FOXF2, HSPB9, MEIS2, ABCA4, ARHGAP11A, PPP4R2, MYL4, ENOPH1, SMAD2, FAM120C, PERP, DISP1, BMP3, PROKR2, PAX3, EPHB3,
PROK2, BMP7, GPRASP3, BHMT, PAX7, NAPG, FGF9, CHDH, FUZ, RYK, CYP26B1, ADAMTS20, GLB1L2, WNT5A, FBXO28, PTCH1, YAF2, NECTIN4, SLC35A3, FGF3, MAMDC2, SEMA4G, CRISPLD1, HOXA1, SNRPD3,
IHH, COL11A1, SP8, NOG, APOC2, CPXCR1, ZNF236, FGF12, RUNX2, WNT3A, MTRR, DLG3, PRKG2, FGF1, CHRFAM7A, GPR27, GRID2, PHAX, AKAP8, MTR, GPRASP2, SLC39A3, HMX1, PTPRS, KAT6B,
LIG3, MID1, SUMO1, DMXL1, CHRNG, DGCR2, HS6ST1, BSPRY, CNTNAP3, RPL5, SPRY1, STK32B, TBX3, COL9A1, HSPA12A, SPRY2, SMC1A, RPS14, CDKN1C, SNAI1, SMC5, ROR2, FBXO11, FLNB, MYH9,
TERT, PVR, NXF3, PYGO1, SLC25A43, DUX4L4, DUX4L9, GOLGB1, PDS5A, GOSR2, MBTPS2, DPF3, RBM10, SCAND3, CORT, GPRASP1, HSPA13, SYNJ2, ETV5, EN2, DLX1, POLR1C, CLPS, AFDN, ZNF385B,
RASGEF1B, ZBTB12, HS6ST3, OFCC1, MCM8, TTC28, GREM1, SLC19A1, KAZALD1, RMND5A, AMIGO2, CRIPTO, ZNF189, NBPF1, IK, EVC, SALL3, TSHZ1, APPL1, VCL, ADAMTSL1, FLAD1, GABRA5, SEC31A, TNKS,
PRDM16, C1orf174, COLEC11, RPL11, RPS25, DACH2, CYP1A1, A1BG, FGFR3, PDE4DIP, DMKN, LAMC3, ESCO2, XKR6, CPM, ANKS6, CAMKMT, GUK1, HSPA12B, SF3B4, CLDN6, PRRC2A, BNC1, YWHAE, EDN1,
DMGDH, CANT1, BBOX1, HSPB3, MN1, CHRD, EVC2, PITX2, PSPC1, SMC2, CDC27, NUDT6, INSIG1, TMCC1, BMPR1B, ADAMTS9, GLI3, TCN2, SAE1, HEMGN, PTPRF, SLC39A1, CHRND, MYF5, TAC3,
PITPNB, CCDC85B, NIPBL, CHRM5, KPTN, FBN2, MYH4, SGO1, MYO1B, IKBKG, RAB33A, EPHB2, DOLK, WNT10A, SMAD4, FGF4, FGF7, TNN, NPAT, TBX19, TRIM71, FOLR1, TIAL1, CAPZA1, FLNA,
GAS1, PIAS1, FGF18, GDF11, PDS5B, CASK, FILIP1L, FST, PIGV, TWSG1, GRHL3, HOXC5, MEOX1, FOXF1, SC5D, PLCL1, GPC3, SLC25A5, ACAN, OR2Y1, ODF1, CAMK2D, KISS1R, GDF1, PHC1,
KCNJ2, ALX3, SELENOH, ETNK1, ANXA6, TGFBR3, MASP1, DHH, CRHR1, IGSF1, SMARCB1, ITGA2, LEFTY2, SCD5, PLCB4, SLC30A5, NCK2, RSPO2, TNC, MYH14, HRAS, TACR3, BNC2, ATM, WDR1,
PINX1, ACVR2A, HNRNPD, NCOA1, TMCO1, ALX1, EPB41L1, ZNHIT2, ESCO1, CHRNA7, PPM1B, GNRHR, MMP25, AMELX, DUX4L8, PDGFRA, ABHD16A, SPG7, WDR19, RPL35A, SMOC1, CDH1, TGIF1, PYGO2, HM13,
COL10A1, HOXA3, NUDT9, ANGPTL1, CELSR1, KIF7, MTHFS, PEBP1, NXF2B, NXF2, LHX6, PCYT1A, PREPL, KDM6A, SNAI2, AFP, SMAD5, BCS1L, KIF27, WNT9A, DUSP22, GABRA6, IGF2R, UBA52, WDR35,
DYNC2H1, MACROD2, IFT80, PAK3, NEK1, LEF1, CDS2, SOX11, FUT3, RPS17, DNM3, ARNT2, RPS24, ELP4, TCN1, SIK2, KDM2B, SLC30A4, FBXO8, RYBP, UFD1, DPH1, ARNT, CFC1, DCN,
ASXL2, DHCR24, TIMP2, GSK3B, OR5K1, KMT2B, PCNA, CKAP4, OR3A1, CBS, EPHX1, SOSTDC1, GNAI3, GAS2, FBN1, WNK3, FGF14, ARVCF, JARID2, PRICKLE1, KDELR1, CCDC26, SNAP91, TARP, ELSPBP1,
ATP10A, ZEB1, HOXB2, KCNJ12, SPON2, VARS1, MPP3, GAD2, GLYAT, CLPP, FAF1, LEFTY1, ARHGEF9, WTIP, MTHFD1L, IGF2, SEPTIN9, SLC32A1, SPINT2, GSTM1, TACC1, MMP13, REXO1L1P, GJA1, G0S2,
NDUFAB1, MYH1, TBX4, SIVA1, ITGB5, KRT14, MMP24, ANXA8, NEUROG2, DSC3, BAG4, ACVR1C, POMT1, TYMS, MYH3, CRK, TRIM72, FGA, ANXA1, RPS19, TWIST1, ENAM, SMAD3, MMP3, FOXP2,
PIAS2, OTX2, MYOD1, HIC1, SLC8A2, NSF, ACTB, NODAL, SPP1, NOVA2, PPP2R2A, PAX1, COL8A1, SLC2A10, FN1, HOXB5, PDSS2, ESX1, FRK, PAX2, DLG1, ZIC3, SPARCL1, HSPB2, HOXB3,
FOXH1, NSMF, CREB1, PRIMA1, FGFBP1, KLF9, TFAP2C, MYH10, KRTAP1-3, KRTAP1-1, RMI1, CHN1, ACTG1, CSHL1, ALDH7A1, SRY, SLC3A1, FGF17, BBS7, DENND2B, SPON1, FOXG1, SDC3, FOXQ1, NRXN3,
SLC31A1, PRAMEF20, LAMC1, TOR1A, GSTT4, GSTT1, CYFIP1, DLX4, AMELY, SULT4A1, ASS1, WNT6, USH1G, NLGN1, TNFRSF14, PDZD2, GLE1, SCNN1D, SPEN, SKI, TNKS2, THADA, CHKA, ALDH1A3, SLC30A1,
MMP28, MACF1, DVL2, CSMD1, BMP5, SPR, LHX4, MALL, EPHX2, PAFAH1B1, BPIFA1, ELOB, WDR5, IMPA1, SLC29A3, YWHAB, FGF20, AXIN1, RPS6KB2, MIB2, GDF6, BNIP3L, IRF5, CNTN1, PODXL,
MPDU1, SLC5A2, PYM1, NELL1, MYH6, TWIST2, EP300, PEMT, TRPM3, GLG1, IRF9, BIN3, ACVR1B, DDX5, PGM1, STOM, NEK2, VANGL2, BMP15, DVL3, CTNNBIP1, ISL1, KDM6B, FSTL3, COL4A2,
GLB1, GUSB, RAI1, MOGS, IFT88, CITED2, UBE2K, SUMO3, C1QBP, DYNLRB1, KIF3A, EPHA3, KAT5, OSGEP, SPTAN1, TIMELESS, COL5A2, MAP3K7, SLURP1, HBP1, PKP1, GJD2, INHBA, RNF34, MAPK10,
SUMO2, EFEMP2, PER1, DMRTA1, NCS1, SRGN, PQBP1, RARG, RGN, ITGB3
